Organism: Homo sapiens
Source: Harmonizome dataset GeneRIF Biological Term Annotations
Set type: biological term
Association: gene-biological term associations from literature-supported statements describing functions of genes
Measurement: association by literature curation

Genes (235):
ABCA3 ABCA4 ACVRL1 AKT3 ANXA7 APAF1 APC APOA1 APOE ARID1B ASXL1 ATP1A2 ATP2C1 ATP6V1B1 BCO1 BDNF BMP4 BMPR2 BRCA1 BSX BTG4 BUB1B C9 CA4 CACNA1A
CADPS2 CAPN5 CASK CAV1 CAV3 CBFB CBL CDKN1B CFTR CHD7 CLIP2 CNTNAP2 COL10A1 COL1A1 COL3A1 COL4A1 COL5A2 COQ4 CRKL CSF1R CSH1 CTCF CTLA4 CTNNB1 CUBN
DFFB DICER1 DISP1 DSG1 DSP DYRK1A EBF1 EFTUD2 EGFR EGLN1 EGR1 EHMT1 ELAVL4 ELN ERCC4 ERG ERMARD ETV6 FAS FASLG FBN1 FGF10 FGFR2 FLG FLNC
FOXC1 FOXG1 FOXO3 FOXP1 FTMT FZD4 GATA2 GATA6 GCK GCNT1 GDF5 GNAS GRN GTF2I GTF2IRD1 GUCA1A HADHA HADHB HDAC4 HIC2 HNF1A IFNGR2 IGF1R IGFALS IRF6
IRF8 ITPR1 JAG1 KANSL1 KAT6B KCNJ2 KCNQ1 KCNQ2 KCNQ3 KCNRG KLF1 KLF4 KMT2A KRIT1 KRT14 L3MBTL1 LETM1 LMNA LMX1B LPP LRMDA MAP3K4 MBD5 MC3R MECOM
MED13L MEF2C MIR17HG MITF MSTN MYBPC3 MYCN MYH9 MYOC NELFA NF1 NF2 NFATC2 NFIA NGF NIPA2 NKX2-1 NKX2-5 NPAS3 NPM1 NR3C2 NRG1 NRGN NSD1 NSD2
OPA1 PACRG PAX5 PAX6 PAX8 PAX9 PDE4D PHF21A PINK1 PKP2 PPARG PRKAR1A PRKN PRPF31 PRRT2 PTCH1 PTEN PTPN11 PUF60 RAD51 RAI1 RARA RBFOX1 RBM5 RMND1
RNF135 RORA RPA1 RPS14 RUNX1 RUNX2 SCN1A SCRIB SENP2 SERPING1 SETBP1 SF3B4 SHANK3 SHOX SIM1 SLBP SLC30A8 SLC49A4 SLCO5A1 SMAD3 SMG1 SOX10 SOX2 SOX5 SPAST
SPINK5 SPR SRGAP3 STAT5A STXBP1 SULF1 SUMF1 TBX1 TBX3 TBX5 TCF12 TCF4 TERC TERT TET2 TFAP2B TGFB1 TGFB2 TMPRSS2 TMX3 TNFRSF13B TNS3 TNXB TOB2 TP53
TRPC3 TSC1 TSHR TSHZ1 TSPAN12 TUBA1A TWIST1 UTP6 ZEB1 ZEB2

Gene set: haploinsufficiency
